GO term: ascospore wall
Organism: Saccharomyces cerevisiae S288C
Source: Gene Ontology annotations
Aspect: cellular component
Evidence codes: IBA biological aspect of ancestor; IDA direct assay; NAS non-traceable author statement
The specialized cell wall of the ascospore (spore), which is the product of meiotic division. Examples of this component are found in Fungi.
Identifier: GO:0005619
Parent terms: is a fungal-type cell wall; is a spore wall

Genes annotated directly (14):
- CDC10 (septin CDC10): located in, NAS PMID:18826657
- CDC11 (septin CDC11): located in, NAS PMID:18826657; IDA PMID:8636217
- CDC12 (septin CDC12): located in, NAS PMID:18826657
- CDC3 (septin CDC3): located in, NAS PMID:18826657; IDA PMID:8636217
- CRR1 (putative glycosylase): located in, IDA PMID:15470107
- LDS1 (Lds1p): is active in, IBA | located in, IDA (existence overlaps ascospore wall assembly) PMID:23966878
- LDS2 (Lds2p): is active in, IBA | located in, IDA PMID:23966878
- RRT12 (Rrt12p): located in, IDA PMID:19779569
- RRT8 (Rrt8p): is active in, IBA | located in, IDA PMID:23966878
- SHS1 (septin SHS1): located in, NAS PMID:18826657
- SPR1 (glucan 1,3-beta-glucosidase): located in, IDA PMID:19779569
- SPR28 (septin SPR28): located in, IDA PMID:8885406
- SPR3 (septin SPR3): located in, IDA PMID:8636217
- SSP2 (Ssp2p): located in, IDA PMID:12073037

Complexes and other annotated entities (1):
- Septin complex: located in, NAS PMID:18826657
